Organism: Mus musculus
Source: Gene Ontology annotations
Aspect: biological process
Evidence codes: IEA electronic annotation; IMP mutant phenotype

Genes annotated directly (4):
- Ahr (aryl-hydrocarbon receptor): involved in, IEA
- Slit2 (slit guidance ligand 2): involved in, IEA
- Tbx2 (T-box 2): acts upstream of or within, IMP (occurs in palatal shelf mesenchyme) PMID:19769959
- Wnt7b (WNT family member 7B): acts upstream of or within, IMP (occurs in loop of Henle) PMID:19060336

Further genes annotated to more specific terms (160):
Hoxd13, Areg, Pak6, Wnt3a, Pou4f2, Tmem108, Ctdspl2, Npr2, Spry2, Edn2, Tnn, Nat8f3, Pthlh, Rdh10, Notch1, Septin7, Auts2, Mapt, Lrp6, Edn3, Ctnnb1, Ccdc134, Sox9, Cadm1, Nrp2,
St8sia2, Cyfip2, Ssna1, Fgf1, Flrt1, Bcan, Wnt11, Nrn1l, Ndel1, Spg21, Impact, Adprhl1, Trim28, Pou4f3, Hdac6, Map1b, Spry1, Sema7a, Ndn, Eif2ak4, Slc9a6, Jade2, Epb41l5, Mst1, Tnc,
Bsg, Cttn, Nrn1, Slc12a2, Plxna3, Cd2ap, Edn1, Csf1r, Slit3, Snx32, Esr1, Nlgn3, Cyfip1, Tgfb1, Dcx, App, Sdc3, Cpne1, Garem2, Fgfr2, S100b, Sema5b, Ednra, Smo, Iqgap1,
Plxna1, Yap1, Nfix, Itgb1, C9orf72, Kdm5b, Wasf1, Nkd1, Prkcz, Adcy10, Usp9x, Tiam1, Zfp568, Ccl11, Lhx1, Kif26b, Emx1, Sall1, Slc39a12, Tmtc3, Dclk1, Dvl1, Sirt6, Tspan7, Prickle1,
Nrp1, Nin, Cobl, Vangl2, Clstn3, Slitrk1, Sema3a, Vcl, Sfrp2, Lamb2, Lhx2, Ext1, Igsf3, Sfrp5, S1pr1, Zeb2, Mir124a-2, Lzts2, Itga4, Bdnf, Rarg, Tsc22d4, Med1, Slit1, Ptk7,
Prkg1, Spg11, Sema3f, Stk11, Robo1, Raph1, Fmn1, Mir124a-1, Tgfbr2, Sh3gl2, Flrt3, Sfrp1, Ulk1, Cdkl3, Med12, Spag6l, Ddr1, Mesp1, Cst5, Alcam, Shh, Sema5a, Llph, Kdm1a, Bin3,
Fgf10, Efna5, Postn, Wnt5a, Aurka, Hnf1b, Bmp4, Tfap2c, Ulk2, Csf1

GO term: developmental growth involved in morphogenesis
The increase in size or mass of an anatomical structure that contributes to the structure attaining its shape.
Identifier: GO:0060560
Synonyms: differential growth
Parent terms: is a developmental growth; part of anatomical structure morphogenesis
Child terms with annotated genes: growth involved in heart morphogenesis (6); axis elongation (33); growth plate cartilage chondrocyte growth (6); unidimensional cell growth (4); nephric duct elongation (1); collateral sprouting (16); sprouting of injured axon (1); mammary gland bud elongation (1); ureteric bud elongation (6); primary ureteric bud growth (1); prostate gland morphogenetic growth (4); mammary duct terminal end bud growth (8); ureteric bud invasion (3); neuron projection extension (90)
